Organism: Homo sapiens
Source: MSigDB 2026.2.Hs, GO biological process

Members (5):
- HDAC6 (histone deacetylase 6)
- UBD (ubiquitin like modifier D)
- TRIM37 (tripartite motif containing 37)
- PRKN (parkin RBR E3 ubiquitin protein ligase)
- BAG3 (BAG cochaperone 3)

Gene list: GOBP_AGGRESOME_ASSEMBLY
aggresome assembly
Exact source: GO:0070842
